Organism: Rattus norvegicus
Source: Gene Ontology annotations
Aspect: biological process
Evidence codes: ISO sequence orthology

Genes annotated directly (1):
- Ttk (Ttk protein kinase): acts upstream of or within, ISO

GO term: meiotic spindle assembly checkpoint signaling
A signal transduction process that contributes to a meiotic spindle assembly checkpoint, that delays the metaphase/anaphase transition of a meiotic cell cycle until the spindle is correctly assembled and chromosomes are attached to the spindle.
Identifier: GO:0033316
Synonyms: meiotic spindle assembly checkpoint; signal transduction involved in meiotic spindle assembly checkpoint
Parent terms: is a meiotic spindle checkpoint signaling; is a spindle assembly checkpoint signaling
